# Breast_Desmedt08_14genes_VEGF_Module

Organism: Homo sapiens
Source: GeneSigDB
Tissue: Breast
Study organism: Human
Platform: affy_U133Plus2
Source paper: PMID 18698033, tableS1-VEGF1

Supplementary Table 1-VEGF Gene Module; Angiogenesis gene module; the module was populated by genes being significantly correlated to VEGF  a well-known angiogenesis-related gene  as determined by a cross-validation strategy in a meta-analytical framework 

Genes (14):
- ATF5 (activating transcription factor 5)
- CARD8 (caspase recruitment domain family member 8)
- CD1C (CD1c molecule)
- CHKA (choline kinase alpha)
- DNASE1L3 (deoxyribonuclease 1L3)
- KLF13 (KLF transcription factor 13)
- LEMD3 (LEM domain containing 3)
- LMO2 (LIM domain only 2)
- LY86 (lymphocyte antigen 86)
- MEOX1 (mesenchyme homeobox 1)
- MLYCD (malonyl-CoA decarboxylase)
- RPL36AL (ribosomal protein L36a like)
- SEC61A1 (SEC61 translocon subunit alpha 1)
- VEGFA (vascular endothelial growth factor A)
